Organism: Homo sapiens
Source: ChEA3 tissue library, muscle
Content: genes co-expressed with the factor in samples of this tissue

Co-expressed genes (300):
OBSL1, AKAP8L, COQ8B, ADGRB2, PTH1R, NKX2-5, DOC2GP, NISCH, ZSCAN1, GATA5, ERBB2, SHC2, GJA3, KNDC1, IRF2BPL, VSTM2L, RADIL, NINL, PPP2R1A, SIX5, PPP1R26, PDE6B, IRX4, CERS4, RHOT2,
SLC26A11, NRTN, SLC30A3, SMAD6, MAPK8IP3, ZNF219, C1QTNF4, ADGRL1, CASKIN1, CLCNKA, GAL3ST3, KMT5C, TLE6, CIRBP, CRACR2B, EXTL3, ZMYM3, BRAT1, FXYD6, GCK, GABBR1, TMEM259, ANKRD63, DIPK1B, DDR1,
ZNRF3, MATCAP1, CCDC8, DMWD, KLHDC8B, SREBF2, NOD1, KDM4B, SPSB4, PTOV1, ZNF775, FAM201B, GATA4, LRRC4B, PLPPR3, NLGN3, LMTK1, KCNH2, WDR6, SOX12, WDR86, WFIKKN1, TNRC18, EPHB3, ZBTB46,
NKX2-6, ISYNA1, ZNF444, PCDHB15, GPR37, KCNJ5, SEPTIN5, PCSK4, BIK, EHMT2, SMIM1, HDAC5, LAMB2, DOK4, FBH1, TRPC3, TGIF2, MGAT3, EFNB3, APBB1, TMEM129, GRAMD4, BMP7, CACFD1, CRIP2,
TSC22D4, ARRDC1, LDB1, FBN2, SMO, TM7SF2, P4HTM, SLC22A17, MAPKBP1, ARHGAP33, TRPM4, ADCY6, MAN1C1, MMP15, NDN, ELFN1, CLCNKB, TSPYL3, DCHS1, QPRT, TESC, PNMA3, IGSF3, ABCA7, MAGED2,
H1-10, MST1, SLC25A29, SCAP, BCAM, RTN4RL1, TEAD3, ARVCF, SDK2, COL18A1, GPR162, SPPL2B, HCN4, PI4KAP2, SGSM2, EZR, NAA40, ZNF446, PHC1, MAGEF1, UNC5CL, IRX1, CPSF1, CABIN1, TMC6,
CACNA1G, TSPOAP1, EPOR, RNF44, USP11, MACROH2A2, HAND2, FGF18, SNRNP70, CACNB2, IRX2, AJM1, ZNF467, PIGQ, PLD3, TMEM200C, NR2F6, NELFA, PRKAR1B, SIN3B, JPH3, PRRC2B, PPP1R13B, RP11-578F21.10, FAM222A,
LAMA5, MAPK4, SH3GLB2, RNF207, CCDC102A, OGDHL, RBPMS2, CHKB, COL23A1, SYNGAP1, SPPL3, MKRN1, PATZ1, DTX3, PRDM11, DGCR2, LMNTD2, CFC1, CDC42BPG, FAM131C, PAQR6, ABCD4, SAMD10, ZNF74, ROR2,
SMIM10L2A, PNMA8B, MACROH2A1, RIMS3, TBX20, MEGF8, HMGCLL1, PRDM16, BAMBI, SALL2, MTHFR, PRKCZ, MAMDC4, BRINP2, AMT, ADCY5, KIF26B, MYCN, MYBPC3, MIR1915HG, CIMAP3, FAM3A, IL11RA, PYGO2, ATP1A1,
BEX4, LLGL2, LRFN1, SSBP4, LPCAT4, EMILIN2, ACAP3, DHRS13, TBX2, JUP, MYH6, SCNN1D, GSE1, CAPN10, PGAP3, ZCCHC3, NTN3, PLCB2, EFNA1, RCOR2, PFKP, PBX2, CCDC183, RASSF5, ZNF512B,
SNRPN, LRRC75B, SAMD1, VPS37D, BCL9, BBS1, CELSR1, PTPRD, RP11-34P13.15, SLC9A3, TBX10, LPAR2, TSPAN9, HACL2, KIFC2, CGNL1, IFT140, TSEN54, VGLL4, ATG4B, APOE, RRP7BP, TRMU, HDAC6, ZNF516,
ARTN, EHD4, RP11-561C5.4, BMP2, ISOC1, RP11-1348G14.6, LRRC14, DVL3, ARHGEF17, SMIM10L2B, HAGHL, ARID1A, GOLGA2P7, NSUN7, ARHGAP4, MTUS2, PDK1, ZNF436, RASSF7, FUT5, ASPG, KCNQ1, FAM171A2, PNCK, RBPMS

Transcription factor: ZSCAN18 (zinc finger and SCAN domain containing 18)
